Organism: Mus musculus
Source: miEAA, GO Annotations indirect mature

microRNAs (19):
- mmu-miR-3102-3p
- mmu-miR-362-3p
- mmu-miR-29a-3p
- mmu-miR-466o-3p
- mmu-miR-1941-5p
- mmu-miR-743a-3p
- mmu-miR-329-3p
- mmu-miR-1b-5p
- mmu-miR-218-5p
- mmu-miR-743b-3p
- mmu-miR-378a-3p
- mmu-miR-466f-3p
- mmu-miR-340-5p
- mmu-miR-466m-3p
- mmu-miR-3095-3p
- mmu-miR-3069-3p
- mmu-miR-9-5p
- mmu-miR-466i-3p
- mmu-miR-377-3p

microRNA set: RNA destabilization (GO:0050779)
